SSR4 (Homo sapiens): relations recorded in curated interaction databases

SSR4 interacts with AAR2 (BioGRID) [PMID 28515276]; AATK (IntAct/BioGRID) [PMID 25852190]; ADRB2 (BioGRID) [PMID 23798571]; AGO2 (IntAct) [PMID 17932509]; ARF6 (IntAct) [PMID 17353931]; ARL8B (BioGRID) [PMID 26344197]; ASB1 (BioGRID) [PMID 24337577]; ASB14 (BioGRID) [PMID 24337577]; ASB17 (BioGRID) [PMID 24337577]; ASXL1 (BioGRID) [PMID 32683582]; ATP5F1A (BioGRID) [PMID 26344197]; ATP5F1C (BioGRID) [PMID 26344197]; ATXN3 (BioGRID) [PMID 30455355]; AURKB (BioGRID) [PMID 31586073]; BAP1 (IntAct/BioGRID) [PMID 27705803]; BCAP31 (BioGRID) [PMID 35271311]; BCAR1 (IntAct) [PMID 28007913]; BIRC3 (BioGRID) [PMID 30948266]; BMI1 (BioGRID) [PMID 24457600]; CAND1 (IntAct/BioGRID) [PMID 21145461]; CANX (BioGRID) [PMID 35271311]; CAPRIN1 (BioGRID) [PMID 35271311]; CAPZB (BioGRID) [PMID 35271311]; CASP4 (IntAct) [PMID 17353931]; CAVIN3 (BioGRID) [PMID 22939629].
SSR4 interacts with CCDC47 (BioGRID) [PMID 35271311]; CCNF (BioGRID) [PMID 36114006]; CCT7 (BioGRID) [PMID 22939629]; CDC34 (BioGRID) [PMID 29564676]; CDH2 (BioGRID) [PMID 22939629]; CDK2 (BioGRID) [PMID 21319273]; CDK20 (IntAct) [PMID 23602568]; CDS2 (BioGRID) [PMID 35271311]; CFTR (IntAct/BioGRID) [PMID 26618866, 36012204]; CIT (BioGRID) [PMID 31586073]; CLN3 (BioGRID) [PMID 23464991]; CNR2 (IntAct/BioGRID) [PMID 31616248]; COIL (BioGRID) [PMID 34079125]; COP1 (BioGRID) [PMID 37689310]; COPA (BioGRID) [PMID 35271311]; COPS5 (IntAct/BioGRID) [PMID 21145461]; COX15 (IntAct/BioGRID) [PMID 29128334]; COX4I1 (BioGRID) [PMID 26344197]; CTBP1 (IntAct) [PMID 31041561]; CTSV (BioGRID) [PMID 26344197]; CUL3 (IntAct/BioGRID) [PMID 21145461, 35563538]; CUL5 (IntAct/BioGRID) [PMID 21145461]; CYB5R3 (BioGRID) [PMID 31536960]; CYLD (BioGRID) [PMID 27591049]; DCAF4 (BioGRID) [PMID 37689310].
SSR4 interacts with DDOST (BioGRID) [PMID 22939629, 26344197, 35271311]; DDRGK1 (BioGRID) [PMID 32807901]; DET1 (BioGRID) [PMID 37689310]; DNAH12 (BioGRID) [PMID 24337577]; DNAJC12 (BioGRID) [PMID 33957083]; DOCK5 (BioGRID) [PMID 32203420]; DOT1L (BioGRID) [PMID 35850772]; DRG1 (BioGRID) [PMID 35271311]; DUSP1 (IntAct/BioGRID) [PMID 31980649]; ECE1 (BioGRID) [PMID 22939629]; EFTUD2 (BioGRID) [PMID 28515276]; EGFR (IntAct/BioGRID) [PMID 24797263, 35384245]; EGLN3 (BioGRID) [PMID 26972000]; EIF1B (IntAct) [PMID 17353931]; ELK1 (IntAct/BioGRID) [PMID 31980649]; ESR2 (BioGRID) [PMID 29509190]; FAM13B (IntAct/BioGRID) [PMID 32203420]; FANCD2 (BioGRID) [PMID 31180492]; FARP2 (IntAct/BioGRID) [PMID 32203420]; FBXO6 (BioGRID) [PMID 22268729]; FOXO1 (BioGRID) [PMID 36964488]; FZR1 (BioGRID) [PMID 33306668]; G3BP2 (BioGRID) [PMID 35271311]; GABARAP (IntAct) [PMID 20562859]; GABARAPL1 (IntAct) [PMID 20562859].
SSR4 interacts with GABARAPL2 (IntAct) [PMID 20562859]; GIPC1 (IntAct) [PMID 17353931]; GNB2 (BioGRID) [PMID 37689310]; GRHL1 (IntAct) [PMID 35013237]; GSPT1 (BioGRID) [PMID 35271311]; HADHB (BioGRID) [PMID 31536960]; HDAC6 (BioGRID) [PMID 35676659]; HDLBP (BioGRID) [PMID 36244648]; HECW1 (BioGRID/HPRD) [PMID 14684739]; HIPK4 (IntAct) [PMID 23602568]; HLA-A (IntAct) [PMID 17353931]; HMGB1 (IntAct/BioGRID) [PMID 32203420]; HMGB2 (BioGRID) [PMID 35271311]; HSP90AA1 (BioGRID) [PMID 26344197]; HSP90AB1 (BioGRID) [PMID 26344197]; HUWE1 (BioGRID) [PMID 25147182]; IFT27 (IntAct) [PMID 27173435]; ILF2 (BioGRID) [PMID 22939629]; ILF3 (BioGRID) [PMID 22939629]; ILK (IntAct/BioGRID) [PMID 25852190]; IPO9 (BioGRID) [PMID 26344197]; ITFG1 (BioGRID) [PMID 25437307]; JUN (IntAct) [PMID 25609649]; KDSR (BioGRID) [PMID 26344197]; KIF14 (BioGRID) [PMID 31586073].
SSR4 interacts with KIF23 (BioGRID) [PMID 31586073]; KPNA5 (IntAct) [PMID 25158218]; L3MBTL1 (IntAct/BioGRID) [PMID 27705803]; LGALS9 (BioGRID) [PMID 31995728]; LMBR1L (BioGRID) [PMID 31073040]; LRRK2 (IntAct) [PMID 24725412, 31046837]; MAD2L2 (IntAct/BioGRID) [PMID 26496610, 30154076]; MAGT1 (BioGRID) [PMID 26344197]; MAP1B (BioGRID) [PMID 35777956]; MAP1LC3A (IntAct) [PMID 20562859]; MAP3K1 (IntAct) [PMID 14743216]; MAPT (IntAct) [PMID 35063084]; MCM2 (BioGRID) [PMID 25963833]; MEPCE (BioGRID) [PMID 29845934]; MGST1 (BioGRID) [PMID 31536960]; MME (IntAct/BioGRID) [PMID 17342744]; MT-CO2 (BioGRID) [PMID 26344197]; MYC (IntAct/BioGRID) [PMID 17314511, 29467282]; NAA40 (BioGRID) [PMID 33916271]; NCLN (BioGRID) [PMID 26344197]; NENF (BioGRID) [PMID 22939629]; NLGN3 (IntAct/BioGRID) [PMID 25464930]; NOS2 (BioGRID) [PMID 23438482]; NPM3 (BioGRID) [PMID 35271311]; NR2C2 (BioGRID) [PMID 30463901].
SSR4 interacts with OGT (IntAct/BioGRID) [PMID 27705803]; OST4 (BioGRID) [PMID 35271311]; OSTC (BioGRID) [PMID 35271311]; OTUB1 (IntAct/BioGRID) [PMID 26752685]; P2RY6 (IntAct/BioGRID) [PMID 30833792]; PGRMC1 (BioGRID) [PMID 35271311]; PHB1 (BioGRID) [PMID 27025967]; PHLDA3 (IntAct/BioGRID) [PMID 17353931]; PIH1D1 (BioGRID) [PMID 28515276]; PLEKHA4 (BioGRID) [PMID 31091453]; PLEKHG4 (IntAct/BioGRID) [PMID 32203420]; POMP (IntAct/BioGRID) [PMID 23414517]; PPEF1 (IntAct/BioGRID) [PMID 28330616]; PPM1E (IntAct/BioGRID) [PMID 27880917]; PPT2 (BioGRID) [PMID 22939629]; PRC1 (BioGRID) [PMID 31586073]; PRKAB1 (IntAct) [PMID 17353931]; PRPF8 (BioGRID) [PMID 28515276]; PSEN1 (IntAct/BioGRID) [PMID 25959826]; PSPC1 (BioGRID) [PMID 35271311]; PTEN (BioGRID) [PMID 26561776, 31685992]; PTP4A3 (IntAct) [PMID 17353931]; RAB2A (BioGRID) [PMID 26344197]; RAB5IF (IntAct/BioGRID) [PMID 17353931]; RAF1 (IntAct/BioGRID) [PMID 36244648, 37045861].
SSR4 interacts with RB1CC1 (BioGRID) [PMID 34226595]; RBM39 (BioGRID) [PMID 28302793]; RBM8A (BioGRID) [PMID 35271311]; RCHY1 (BioGRID) [PMID 34091597]; RECQL4 (BioGRID) [PMID 29229926]; RHOA (IntAct/BioGRID) [PMID 31980649]; RIGI (BioGRID) [PMID 32513696]; RIN3 (IntAct/BioGRID) [PMID 32552912]; RIOK3 (IntAct/BioGRID) [PMID 17353931]; RIPK4 (IntAct/BioGRID) [PMID 26972000]; RNF113A (BioGRID) [PMID 35819319]; RNF4 (BioGRID) [PMID 29180619]; RPL19 (BioGRID) [PMID 35271311]; RPL4 (BioGRID) [PMID 35271311]; RPL5 (BioGRID) [PMID 35271311]; RPN1 (BioGRID) [PMID 26344197, 35271311]; RPN2 (BioGRID) [PMID 26344197, 35271311]; RPS16 (BioGRID) [PMID 35271311]; RPSA (BioGRID) [PMID 22939629]; RUFY1 (BioGRID) [PMID 36282215]; SCD (BioGRID) [PMID 26344197]; SEC61B (BioGRID) [PMID 35271311]; SFPQ (BioGRID) [PMID 22939629]; SLC16A11 (IntAct) [PMID 28666119]; SLC25A3 (BioGRID) [PMID 26344197].
SSR4 interacts with SMURF1 (BioGRID) [PMID 34662580]; SNRPD3 (BioGRID) [PMID 22939629]; SOCS1 (BioGRID) [PMID 29991678]; SOCS6 (BioGRID) [PMID 28883622]; SOD1 (BioGRID) [PMID 14684739]; SPRTN (BioGRID) [PMID 33567341]; SRP68 (BioGRID) [PMID 35271311]; SRP9 (BioGRID) [PMID 35271311]; SSB (BioGRID) [PMID 35271311]; SSR1 (IntAct/BioGRID/HPRD) [PMID 7916687, 17380188, 26344197]; SSR2 (BioGRID/HPRD) [PMID 7916687, 33961781]; SSR3 (HPRD) [PMID 7916687]; STT3B (BioGRID) [PMID 35271311]; SUCLA2 (BioGRID) [PMID 26344197]; SUZ12 (BioGRID) [PMID 24457600]; TECR (BioGRID) [PMID 26344197]; TGOLN2 (BioGRID) [PMID 35696571]; TIFAB (IntAct) [PMID 32101751]; TIMM10 (BioGRID) [PMID 22939629]; TMBIM4 (IntAct) [PMID 17353931]; TMED10 (BioGRID) [PMID 35271311]; TMEM106B (BioGRID) [PMID 33545068]; TMEM129 (BioGRID) [PMID 32614325]; TNFRSF14 (IntAct) [PMID 17353931]; TNFRSF1A (IntAct) [PMID 14743216].
SSR4 interacts with TNFRSF1B (IntAct) [PMID 14743216]; TOMM22 (BioGRID) [PMID 26344197]; TOMM70 (BioGRID) [PMID 31536960]; TPT1 (BioGRID) [PMID 35271311]; TRAP1 (BioGRID) [PMID 34079125]; TRIM31 (BioGRID) [PMID 34650049]; TRIM37 (BioGRID) [PMID 33194618]; TRIM67 (BioGRID) [PMID 36215168]; TSC22D1 (IntAct) [PMID 17353931]; TUBA1C (IntAct/BioGRID) [PMID 26496610]; TYRO3 (IntAct/BioGRID) [PMID 35384245]; UBL4A (BioGRID) [PMID 23246001]; UNC93B1 (IntAct/BioGRID) [PMID 30833792]; UQCRC2 (BioGRID) [PMID 26344197]; VAPA (BioGRID) [PMID 35271311]; VAPB (BioGRID) [PMID 26344197, 35271311]; VDAC1 (IntAct/BioGRID) [PMID 29128334, 31536960]; VDAC3 (BioGRID) [PMID 31536960]; VIRMA (BioGRID) [PMID 29507755]; WRAP73 (IntAct/BioGRID) [PMID 17353931]; WSB2 (BioGRID) [PMID 37689310]; WWOX (BioGRID) [PMID 30619736]; YAF2 (BioGRID) [PMID 27684187]; ZDHHC5 (IntAct) [PMID 31402609]; ZNG1A (IntAct) [PMID 17353931].
SSR4 interacts with ZRANB1 (BioGRID) [PMID 35944360].
SSR4 is in a complex with SSR1 (IntAct) [PMID 14681455, 28218252, 36697828]; SSR2 (IntAct) [PMID 14681455, 28218252, 36697828]; SSR3 (IntAct/CORUM) [PMID 7916687, 10471800, 14681455, 28218252, 36697828].